Organism: Homo sapiens
Source: HGNC gene groups

Members (53):
- AQR
- BCAS2 (BCAS2 pre-mRNA processing factor)
- BUD31 (BUD31 spliceosome associated protein)
- CACTIN (cactin, spliceosome C complex subunit)
- CCDC12 (coiled-coil domain containing 12)
- CDC40 (cell division cycle 40)
- CDC5L (cell division cycle 5 like)
- CDK10 (cyclin dependent kinase 10)
- CRNKL1 (crooked neck pre-mRNA splicing factor 1)
- CTNNBL1 (catenin beta like 1)
- CWC15 (CWC15 spliceosome associated protein)
- CWC22 (CWC22 spliceosome associated protein)
- CWC27 (CWC27 spliceosome associated cyclophilin)
- DDX41 (DEAD-box helicase 41)
- DHX16 (DEAH-box helicase 16)
- DHX35 (DEAH-box helicase 35)
- DHX8 (DEAH-box helicase 8)
- EFTUD2 (elongation factor Tu GTP binding domain containing 2)
- FAM32A (family with sequence similarity 32 member A)
- FAM50A (family with sequence similarity 50 member A)
- FRA10AC1 (FRA10A associated CGG repeat 1)
- GPATCH1 (G-patch domain containing 1)
- GPKOW (G-patch domain and KOW motifs)
- HNRNPC (heterogeneous nuclear ribonucleoprotein C)
- HSPA8 (heat shock protein family A (Hsp70) member 8)
- ISY1 (ISY1 spliceosome associated protein)
- LENG1 (leukocyte receptor cluster member 1)
- NOSIP (nitric oxide synthase interacting protein)
- PLRG1 (pleiotropic regulator 1)
- PPIE (peptidylprolyl isomerase E)
- PPIG (peptidylprolyl isomerase G)
- PPIL1 (peptidylprolyl isomerase like 1)
- PPIL3 (peptidylprolyl isomerase like 3)
- PPWD1 (peptidylprolyl isomerase domain and WD repeat containing 1)
- PRPF18 (pre-mRNA processing factor 18)
- PRPF19 (pre-mRNA processing factor 19)
- PRPF8 (pre-mRNA processing factor 8)
- RBM22 (RNA binding motif protein 22)
- RNF113A (ring finger protein 113A)
- RNU5A-1 (RNA, U5A small nuclear 1)
- RNU6-1 (RNA, U6 small nuclear 1)
- SAP18 (Sin3A associated protein 18)
- SDE2 (spliceosome associated SDE2)
- SLU7 (spliceosome associated SLU7)
- SNRNP200 (small nuclear ribonucleoprotein U5 subunit 200)
- SNRNP40 (small nuclear ribonucleoprotein U5 subunit 40)
- SNW1 (SNW domain containing 1)
- SRRM2 (serine/arginine repetitive matrix 2)
- STEEP1 (STING1 ER exit protein 1)
- SYF2 (SYF2 pre-mRNA splicing factor)
- WDR83 (WD repeat domain 83)
- XAB2 (XPA binding protein 2)
- ZNF830 (zinc finger protein 830)

Further genes annotated to more specific terms (26):
CASC3, EIF4A3, MAGOH, MAGOHB, PHF5A, RBM8A, RNU2-1, SF3A1, SF3A2, SF3A3, SF3B1, SF3B2, SF3B3, SF3B4, SF3B5, SF3B6, SNRPA1, SNRPB, SNRPB2, SNRPD1, SNRPD2, SNRPD3, SNRPE, SNRPF, SNRPG,
SNRPN

Gene group: Spliceosomal C complex
After additional RNP rearrangements, the C complex catalyses the second step of splicing, resulting in the ligation of the 5' and 3' exons and release of the intron in the form of a lariat.
Identifier: HGNC group 1510
Parent terms: subgroup of Major spliceosome
Child terms with annotated genes: Exon junction complex (5); NineTeen complex (6); U2 small nuclear ribonucleoprotein (21)
